microRNA set: transposase activity (GO:0004803)
Species: Homo sapiens
Database: miEAA, GO Annotations indirect mature

microRNAs (17):
hsa-miR-5693 hsa-miR-3652 hsa-miR-122-5p hsa-miR-500b-3p hsa-miR-4284 hsa-miR-6499-3p hsa-miR-96-5p hsa-miR-504-3p hsa-miR-143-5p hsa-miR-5698 hsa-miR-3135b hsa-miR-335-5p hsa-miR-215-3p hsa-miR-4430 hsa-miR-6773-3p hsa-miR-24-3p hsa-miR-6879-3p
